Organism: Homo sapiens
Source: Enrichr library GO Molecular Function 2026
Set type: genes annotated to a Gene Ontology molecular function
Resource: http://www.geneontology.org/

Genes (9):
EXD2 EXO1 EXO5 ISG20 MEIOB MGME1 POLE POLG TATDN3

Set: Single-stranded DNA Exodeoxyribonuclease Activity (GO:0008297)
